Phenotype: decreased vertebrae number
Species: Mus musculus
Database: Mouse Genome Informatics, Mammalian Phenotype annotations of single-gene genotypes
Description: a reduction from the normal number of the bony segments of the spinal column
Identifier: MP:0004645
Synonyms: decreased number of vertebrae; reduced number of vertebrae; reduced vertebrae number
Parent terms: is a abnormal vertebrae number
Child terms with annotated genes: decreased presacral vertebrae number (49); decreased caudal vertebrae number (38); decreased sacral vertebrae number (4)

Genes whose perturbation gives this phenotype (6):
- Noto (notochord homeobox): Noto<tc>/Noto<tc> PMID:8155581; Noto<tc>/Noto<tm1Gos> PMID:15231714; Noto<tm1Gos>/Noto<tm1Gos> PMID:15231714
- Rps7 (ribosomal protein S7): Rps7<Mtu>/Rps7<+> PMID:23382688
- Dll3 (delta like canonical Notch ligand 3): Dll3<tm1Rbe>/Dll3<tm1Rbe> PMID:11923214
- Hes7 (hes family bHLH transcription factor 7): Hes7<tm1.1Ybes>/Hes7<tm1.1Ybes> PMID:25248974; Hes7<tm2.1Ybes>/Hes7<tm2.1Ybes> PMID:25248974; Hes7<tm3.1Ybes>/Hes7<tm3.1Ybes> PMID:25248974
- ur (urogenital): ur/ur PMID:13525591
- Jsr (jumbled spine and ribs): Jsr/Jsr<+>

Further genes annotated to more specific terms (76):
Acan, Akap9, Arl4d, Asxl1, Atpaf2, Axin1, Bmp7, Brd7, Brdt, Cert1, Chd7, Chtop, Cirsr, Dact1, Dh, Dll1, Dscc1, Dsht, Dusp4, Efna1, Fgf3, Fgfr1, Fst, Gdf11, Gsk3a,
Gt(ROSA)26Sor, Hi, Hotair, Hoxd, Hoxd11, jg, Kat2a, Kat6a, Kmt5b, Knk, Lasp1, Lfng, mea, Mllt3, Mta1, Nacc1, Ndc1, Nrarp, Pcsk5, Pex3, Phf20, Pik3cb, Polr1e, Ppp5c, Psip1,
Pt, rh, Rpl24, Rpl38, sb, Sf3b4, Sfn, Sgo1, Sp8, Spns2, Stx8, T, Tacc3, Tl5, Twsg1, Usp42, Vrtn, Wbp11, Wls, Wnt3a, Wnt5a, Wnt7a, Zbtb16, Zc3hc1, Zic3,
Zmynd8
